Organism: Homo sapiens
Source: ChEA3 tissue library, other lower GI
Content: genes co-expressed with the factor in samples of this tissue

Co-expressed genes (300):
ZFP2, ZNF391, CLHC1, HMGB1, U2SURP, NUCKS1, MYBL1, RP11-611L7.2, KRR1, ZNF492, TEX56P, RP11-478C6.6, IFT80, ZNF732, ZNF729, ZNF730, MZT1, ZNF726, FANCB, GPALPP1, ZNF849P, DBX2, TFAM, MSANTD3-TMEFF1, FBXL21P,
TMEM167B, GLMN, RP11-724O16.1, RANP4, DENR, DGKE, MCTS2, PMS1, SIKE1, BNIP3P17, DSCC1, CCT6A2P, AC073415.2, PHF6, ANP32E, DCD, CTD-2623N2.3, C18orf54, TIMM9P2, NAP1L1, RP11-678L1.1, ZNF833P, RP11-458F8.1, CTD-2561J22.2, DUS4L,
MTPN, RLIG1, RP11-258C19.4, NHS, AC008914.1, ZNF676, GOLGA8CP, RP11-210N13.1, KBTBD7, IFT25, CNOT7, ZNF572, FAM217A, SPATA2P1, RP11-562I5.1, TRIM60P18, KLHL14, SNX6P1, RBBP4, SEPTIN14, RP11-562I5.2, RP11-242D8.2, CCDC160, FGFR1OP2, ZNF878,
GTF2IP23, RP11-255H23.5, ZNF781, TRA2A, SET, UBE2FP3, ADAMTS20, EIF3EP1, PCDH19, AFF2, CBX3P2, FOXD4L5, KIAA1586, SMIM17, RP11-386M24.1, RP11-390G14.1, LRRIQ3, SLC68A2P, EXTL2, NIPSNAP3B, OOSP1P2, CNTNAP3P1, MT-ATP8, NUDT21, RP3-468K18.6,
OSTCP1, DORIP1, PABPC4L, SCML2P2, GCSH, TAS2R10, POLR2KP1, SFPQ, C4orf46, CEP290, RP11-420K14.3, RP11-517P14.7, RP13-210D15.8, ZNF887P, GNRH1, BNIP3P39, RPS3AP53, CTC-471J1.10, ERVFRD-3, ZNF117, NUF2, RP3-408N23.4, VN1R108P, ZNF812P, ANKRD26P4,
RUMY4, VN1R93P, HNRNPH1, SRSF10, MAGOH2P, CTD-2542C24.14, TDRD1, RP11-144O23.8, ZNF182, YWHAZP4, RP11-326C3.16, RSL24D1P11, PARPBP, C9orf153, B3GALNT1, CUL5, RP1-7G5.5, ZNF92, TSLIG3B, NOXRED1, RP11-397J20.1, DCAF13, TAF7L, TRMT13, GEN1,
CENPH, PTGES3, LRRC34, HNRNPDL, CATSPERE, GPM6B, GOLGA8J, RP11-110I1.5, RP11-379B18.1, AC011290.5, RP11-167N4.4, CDC42P3, EFCAB7, RP11-478C6.5, PNISR, LRRC39, GTF2E1, RGS7BP, OTUD6B, SPIN4, RP11-454L9.2, MSTN, EIF1AX, JRKL, TCERG1,
CTD-2192J16.17, RP11-686D22.3, AC026369.1, RP11-382D8.3, ZNF354C, ZNF728, ZNF326, RP5-966M1.5, DYNLT2, RFXAP, RP11-804F13.2, PTGES3P2, ASNSP3, RDX, CBLN4, ZNF253, PCNP, RP11-797H7.1, HNRNPA3P12, RP11-278J20.2, SRSF12, CYYR1, KIF14, MTND5P28, AP1S2,
PSIP1, SLC22A16, ICA1L, CTD-2062F14.2, SYCP2, RBM25, BNIP3P15, GTF2H2C_2, VN1R83P, ESM1, MTCO3P17, AL109927.1, GAS2, BMS1P16, CCDC82, RP11-746P2.3, C5orf24, ZNF214, AC007000.10, SLC25A36, PRPF40A, UFM1, ARL6, ZRANB2, MTBP,
MTX3, PLK4, VN1R81P, TIA1, DEK, RAB6C, DPY19L2P4, PPWD1, CCDC110, CYCSP34, MTND6P21, RP11-586E1.1, CHORDC1, C6orf62, TAS2R20, NXT2, CIP2A, ZNF367, SGPP1, BNIP3P27, GASK1B, TMEFF1, ZNF311, RP11-798G7.4, PCDHA3,
POPDC3, SAXO6, TIGD7, CTAGE7P, TAFA2, RIOK2, FGF8, TAF1A, RP11-266L9.3, TTK, NUDT10, RP11-30L15.4, SREK1, USP1, TRMT9B, RBM45, ZNF680, AC087350.1, LLNLF-18A12.1, SRSF11, BCLAF1, ZNF300, ZNF727, OR10AE1P, LRRC70,
TEX30, FAM76B, AC007204.3, SNAP91, ING3, ZNF209P, EDNRA, FBXO45, RP11-475C16.1, TTC14, C1GALT1P1, MTATP6P26, UBE2Q2, RUMY3, MRAP2, ARL14EP, SLC25A40, AC079753.4, ARL13A, ZBTB6, G2E3, RFX3, AGGF1P3, HTR1F, TMEM123

Transcription factor: ZNF98 (zinc finger protein 98)
